Diastolic blood pressure
Homo sapiens, Harmonizome dataset GWAS Catalog SNP-Phenotype Associations

PRESSURE of the BLOOD on the ARTERIES and other BLOOD VESSELS. (Experimental Factor Ontology, EFO_0004325)

Link: https://www.ebi.ac.uk/gwas/search?query=Diastolic blood pressure
Set type: phenotype
Association: gene-phenotype associations by manual GWAS curation
Measurement: genetic association by data aggregation from genome-wide association and other genetic association studies

Genes (19):
- CSK (C-terminal Src kinase)
- SH2B3 (SH2B adaptor protein 3)
- ZNF831 (zinc finger protein 831)
- ATXN2 (ataxin 2)
- SLC39A8 (solute carrier family 39 member 8)
- ARHGAP42 (Rho GTPase activating protein 42)
- HFE (homeostatic iron regulator)
- FES (FES proto-oncogene, tyrosine kinase)
- MECOM (MDS1 and EVI1 complex locus)
- BAG6 (BAG cochaperone 6)
- GUCY1A1 (guanylate cyclase 1 soluble subunit alpha 1)
- MOV10 (Mov10 RNA helicase)
- CABCOCO1 (ciliary associated calcium binding coiled-coil 1)
- ATP2B1 (ATPase plasma membrane Ca2+ transporting 1)
- ULK4 (unc-51 like kinase 4)
- CACNB2 (calcium voltage-gated channel auxiliary subunit beta 2)
- CAND1.11 (uncharacterized LOC100130460)
- PLCE1 (phospholipase C epsilon 1)
- PLEKHA7 (pleckstrin homology domain containing A7)
